Organism: Xenopus tropicalis
Source: Gene Ontology annotations
Aspect: biological process
Evidence codes: IEA electronic annotation

Genes annotated directly (2):
- hrh2 (histamine receptor H2): acts upstream of or within, IEA
- chrm5 (cholinergic receptor, muscarinic 5): acts upstream of or within, IEA

GO term: gastric acid secretion
The regulated release of gastric acid (hydrochloric acid) by parietal or oxyntic cells during digestion.
Identifier: GO:0001696
Parent terms: is a digestive system process; is a acid secretion
